Transcription factor: MXI1 (MAX interactor 1, dimerization protein)
Species: Homo sapiens
Database: ChEA3, Enrichr query co-occurrence library
Content: the 300 genes that most often appear with the factor in gene lists submitted for enrichment analysis

Co-occurring genes (298):
BHLHE40, DDIT4, HOOK2, NDRG1, EGR1, TXNIP, NCOA3, FOS, VEGFA, BNIP3L, JUN, PDPK1, CTDSP2, FOXO3, BTG1, CCNG2, SLC2A1, BCL6, DUSP12, PNRC1, KLF6, CDKN1A, PXDN, DUSP6, ADM,
SGK1, GLUL, HOOK1, BNIP3, ATF3, CEBPB, PFKFB3, TSC22D1, ITM2C, ADD3, ID2, ARRDC3, PRNP, TSC22D3, LRIG1, IRS2, CITED2, FOSL2, JUNB, LDHA, BTG2, KLF4, ABCA1, EGLN3, NFKBIA,
NFIL3, GADD45A, MYC, PLPPR3, ZFP36L1, MKNK2, ID3, VIM, P4HA1, KLHL24, JUND, INSIG1, AURKB, SOX4, RGS2, HHAT, PDCD4, DPYSL2, NFIA, LGALS3, AHNAK, ZFP36L2, DUSP5, CCND1, TRAF3,
GSN, RORA, SLC38A2, DDR2, GNPDA1, SLC2A3, SLC7A5, PLPP3, POLR1G, RHOB, LONP1, FTH1, TOB1, CEBPD, SLC38A1, ZFP36, ERRFI1, KLF9, CXCR4, GATD3, GADD45B, ALDOA, MAFF, TNS1, NR4A2,
HERPUD1, ID1, SMAD7, PIK3R1, PHLDA1, DLEC1, SELENOP, EPAS1, IER3, NR4A1, DHRS3, SMIM29, MTCH1, MT2A, IRF2BP2, SLC25A21, MRTFA, NR3C1, HIF1A, H1-0, MYCBP2, CCND2, HBP1, CD9, TCF7L2,
CDKN1B, HMOX1, PKM, CD44, KLF10, FOXO1, NAMPT, YPEL5, WSB1, KDM3A, IGFBP3, MLF2, GABARAPL1, IGF1R, PGK1, TUBA1A, HSPA8, ALDOC, PGAP3, PBX1, TFRC, TRIB1, PSAT1, SLC22A5, ENO1,
PTP4A3, PKN1, ANK1, ARID5B, S100A6, TPM1, ACTB, GAPDH, S100A10, TIMP3, MSMO1, IFITM3, ENC1, ATP1B1, SDC4, YWHAZ, MAFB, PLOD2, FN1, YBX3, ENO2, MARCKS, TNFAIP3, FBXO32, HECA,
LGALS1, AK4, PIGU, TIPARP, HSPB1, JAG1, LITAF, SATB1, TIMP2, CELSR1, CTSB, MEF2C, B2M, NEAT1, THBS1, ABLIM1, MGLL, SMAD3, JARID2, FKBP5, CADM1, ARL4C, ANXA2, CCN2, MAP1LC3B,
IRF1, RGCC, STAT1, DDIT3, PFKP, CREG1, PRKCSH, TGFBI, PIK3IP1, ATXN1, VLDLR, IVNS1ABP, TGM2, EGLN1, ACSL1, GBE1, BCL2L11, FABP5P1, SERPINE2, ETS1, VSIG2, FADS1, CAT, CA2, KDM6B,
CCNG1, PXMP2, TRIB2, CREBRF, H1-2, NFIB, SREBF1, YPEL2, HSP90AA1, ETS2, STOM, MXD1, GC, CLU, CSRP1, CKB, NFE2L2, MCL1, SOX9, PMAIP1, TINAGL1, STAT3, HSPA5, CCN1, ALCAM,
RUNX1, ANGPTL4, EFNA2, MRPS12, TCP11L2, TUBB2A, PTP4A1, CSTB, ATF4, TGIF1, ELOVL6, SQSTM1, ITGA6, CNTN1, EMP1, EFNA1, CLIC4, SESN3, MAF, CAMK2N1, LDLR, RND3, NUPR1, FAM162A, LPIN1,
COLEC11, LMNA, ASNS, LMO4, SERPINE1, IER2, PPP1R15A, SPARC, GRN, DNPEP, CPEB4, IGFBP5, SESN1, JUP, FDFT1, FANCA, SLC3A2, PMEPA1, KDM7A, EEF1A1, EPRS1, BHLHE41, NR1D2
